microRNA set: Synthesis of Leukotrienes (LT) and Eoxins (EX)
Species: Homo sapiens
Database: miEAA, miRPathDB Reactome mature

microRNAs (11):
- hsa-miR-125b-5p
- hsa-miR-1293
- hsa-miR-3127-5p
- hsa-miR-363-5p
- hsa-miR-4483
- hsa-miR-4690-5p
- hsa-miR-6745
- hsa-miR-6748-5p
- hsa-miR-6756-5p
- hsa-miR-6757-5p
- hsa-miR-6766-5p
